Shwachman syndrome
Homo sapiens, DisGeNET, all sources

UMLS: C0272170
Class: Disease or Syndrome

Score 0.3 or more (4):
SBDS, DNAJC21, SRP54, EFL1

Score 0.1 to 0.3 (3):
- SERPINI2 (serpin family I member 2)
- RPS19 (ribosomal protein S19)
- TYW1 (tRNA-yW synthesizing protein 1 homolog)

Score below 0.1, mostly text-mined (42):
- EIF6 (eukaryotic translation initiation factor 6)
- TP53 (tumor protein p53)
- CSF3 (colony stimulating factor 3)
- SMAD2 (SMAD family member 2)
- ACTB (actin beta)
- ALB (albumin)
- ATM (ATM serine/threonine kinase)
- RUNX1 (RUNX family transcription factor 1)
- CEBPA (CCAAT enhancer binding protein alpha)
- CEBPB (CCAAT enhancer binding protein beta)
- CFTR (CF transmembrane conductance regulator)
- TPP1 (tripeptidyl peptidase 1)
- CYBB (cytochrome b-245 beta chain)
- CYP2E1 (cytochrome P450 family 2 subfamily E member 1)
- FHIT (fragile histidine triad diadenosine triphosphatase)
- FRA7G (fragile site, aphidicolin type, common, fra(7)(q31.2))
- GDF9 (growth differentiation factor 9)
- LYZ (lysozyme)
- MYC (MYC proto-oncogene, bHLH transcription factor)
- PAFAH1B1 (platelet activating factor acetylhydrolase 1b regulatory subunit 1)
- PTEN (phosphatase and tensin homolog)
- PRPH2 (peripherin 2)
- RMRP (RNA component of mitochondrial RNA processing endoribonuclease)
- RPA1 (replication protein A1)
- RPL4 (ribosomal protein L4)
- SLC6A3 (solute carrier family 6 member 3)
- SOD2 (superoxide dismutase 2)
- TAL1 (TAL bHLH transcription factor 1, erythroid differentiation factor)
- TGFB1 (transforming growth factor beta 1)
- TGFB3 (transforming growth factor beta 3)
- TST (thiosulfate sulfurtransferase)
- YWHAE (tyrosine 3-monooxygenase/tryptophan 5-monooxygenase activation protein epsilon)
- CLLS2 (Disrupted in B-cell neoplasia)
- TPST1 (tyrosylprotein sulfotransferase 1)
- IKZF1 (IKAROS family zinc finger 1)
- SDS (serine dehydratase)
- ARHGEF12 (Rho guanine nucleotide exchange factor 12)
- SF3B1 (splicing factor 3b subunit 1)
- L3MBTL1 (L3MBTL histone methyl-lysine binding protein 1)
- TET2 (tet methylcytosine dioxygenase 2)
- SBDSP1 (SBDS pseudogene 1)
- ASXL1 (ASXL transcriptional regulator 1)
